Organism: Homo sapiens
Source: Harmonizome dataset PFOCR Pathway Figure Associations 2024
Set type: pathway
Association: protein-pathway associations extracted from figures in published literature
Measurement: association by literature curation

Genes (8):
APAF1, BAX, BCL2, BID, CASP3, FADD, HTRA2, XIAP

Gene set: PMC2279152__F1
Apoptosis signalling pathways (Pathway Figure Optical Character Recognition, )
Study: PMC2279152
Link: https://pfocr.wikipathways.org/figures/PMC2279152__F1.html
